Gene list: hemorrhagic disorders
Species: Homo sapiens
Database: Harmonizome dataset GAD Gene-Disease Associations
Set type: disease
Association: gene-disease associations curated from genetic association studies
Measurement: genetic association by data aggregation from genome-wide association and other genetic association studies

Genes (17):
- ABO (ABO, alpha 1-3-N-acetylgalactosaminyltransferase and alpha 1-3-galactosyltransferase)
- ADRA2A (adrenoceptor alpha 2A)
- ANXA5 (annexin A5)
- F12 (coagulation factor XII)
- F13A1 (coagulation factor XIII A chain)
- F2 (coagulation factor II, thrombin)
- F5 (coagulation factor V)
- F7 (coagulation factor VII)
- GP1BA (glycoprotein Ib platelet subunit alpha)
- HABP2 (hyaluronan binding protein 2)
- ITGA2 (integrin subunit alpha 2)
- ITGB3 (integrin subunit beta 3)
- SELPLG (selectin P ligand)
- SERPINE1 (serpin family E member 1)
- TUBB1 (tubulin beta 1 class VI)
- VKORC1 (vitamin K epoxide reductase complex subunit 1)
- ZP1 (zona pellucida glycoprotein 1)
